Organism: Mus musculus
Source: Gene Ontology annotations
Aspect: biological process
Evidence codes: IEA electronic annotation; IMP mutant phenotype; ISO sequence orthology; ISS sequence or structural similarity

Genes annotated directly (5):
- Elapor2 (endosome-lysosome associated apoptosis and autophagy regulator family member 2): involved in, ISS
- Krt10 (keratin 10): involved in, IMP PMID:26603179
- Krt2 (keratin 2): involved in, IMP PMID:26603179
- Ppard (peroxisome proliferator activator receptor delta): involved in, ISO; IEA
- Tmem79 (transmembrane protein 79): involved in, IMP PMID:24060273

Further genes annotated to more specific terms (29):
- Alox8 (arachidonate 8-lipoxygenase)
- Atoh1 (atonal bHLH transcription factor 1)
- Bmp4 (bone morphogenetic protein 4)
- Cops3 (COP9 signalosome subunit 3)
- Cyp27b1 (cytochrome P450, family 27, subfamily b, polypeptide 1)
- Dsg1a (desmoglein 1 alpha)
- Dsg1b (desmoglein 1 beta)
- Dsg1c (desmoglein 1 gamma)
- Dsp (desmoplakin)
- Etv4 (ets variant 4)
- Foxc1 (forkhead box C1)
- Kdf1 (keratinocyte differentiation factor 1)
- Krt14 (keratin 14)
- Macroh2a1 (macroH2A.1 histone)
- Macroh2a2 (macroH2A.2 histone)
- Med1 (mediator complex subunit 1)
- Ncoa3 (nuclear receptor coactivator 3)
- Notch1 (notch 1)
- Numa1 (nuclear mitotic apparatus protein 1)
- Ovol2 (ovo like zinc finger 2)
- Pkp1 (plakophilin 1)
- Prkch (protein kinase C, eta)
- Ptch1 (patched 1)
- Ptch2 (patched 2)
- Sfn (stratifin)
- Sfrp4 (secreted frizzled-related protein 4)
- Sprr5 (small proline rich protein 5)
- Sult2b1 (sulfotransferase family, cytosolic, 2B, member 1)
- Vdr (vitamin D (1,25-dihydroxyvitamin D3) receptor)

GO term: positive regulation of epidermis development
Any process that activates or increases the frequency, rate or extent of epidermis development.
Identifier: GO:0045684
Synonyms: positive regulation of epidermal development; up regulation of epidermis development; up-regulation of epidermis development; upregulation of epidermis development
Parent terms: is a regulation of epidermis development; is a positive regulation of developmental process
Regulates: positively regulates epidermis development
Child terms with annotated genes: positive regulation of epidermal cell differentiation (29)
